Lymphoma Non-Hodgkin
Homo sapiens, miEAA, miRWalk Diseases mature

microRNAs (2):
- hsa-miR-155-5p
- hsa-miR-181a-5p
